Organism: Homo sapiens
Source: Rat Genome Database disease ontology annotations
Evidence codes: EXP inferred from experiment; IAGP association of genotype and phenotype; ISS sequence or structural similarity

Genes annotated directly (3):
- SMPD3 (sphingomyelin phosphodiesterase 3): ISS from MouseDO
- COL1A1 (collagen type I alpha 1 chain): EXP from CTD; IAGP from ClinVar; IAGP from OMIM; 19 more
- COL1A2 (collagen type I alpha 2 chain): EXP from CTD; IAGP from ClinVar; IAGP from OMIM; 12 more

Disease: osteogenesis imperfecta type 2
An osteogenesis imperfecta that is characterized by bone fragility and perinatal lethality and has material basis in dominantly inherited mutations in the COL1A1 gene on chromosome 17q21.33 or the COL1A2 gene on chromosome 7q21.3.
Identifier: DOID:0110341
Synonyms: OI2; OIC; OI type 2; OI type II; osteogenesis imperfecta congenita; osteogenesis imperfecta congenita, perinatal lethal form
Parent terms: is a autosomal dominant disease; is a osteogenesis imperfecta
Child terms with annotated genes: osteogenesis imperfecta type 2C (1)
